Organism: Mus musculus
Source: Mouse Genome Informatics, Mammalian Phenotype annotations of single-gene genotypes

Genes whose perturbation gives this phenotype (2):
- Dync2li1 (dynein cytoplasmic 2 light intermediate chain 1): Dync2li1<tm1Aar>/Dync2li1<tm1Aar> PMID:15371312
- Ppp1r35 (protein phosphatase 1, regulatory subunit 35): Ppp1r35<tm1.1(KOMP)Vlcg>/Ppp1r35<tm1.1(KOMP)Vlcg> PMID:32628936

Phenotype: abnormal notochordal plate morphology
any structural anomaly of the dorsal part of the notochordal process when the ventral portion breaks down; it is continuous laterally with the endoderm that composes the roof of the primitive foregut and is in contact dorsally with the neural tube; the folding off of the notochordal plate gives rise to the notochord
Identifier: MP:0030538
Parent terms: is a abnormal notochordal process morphology
